Organism: Mus musculus
Source: Mouse Genome Informatics, Mammalian Phenotype annotations of single-gene genotypes

Genes whose perturbation gives this phenotype (10):
- Actn4 (actinin alpha 4): Actn4<tm1a(EUCOMM)Wtsi>/Actn4<tm1a(EUCOMM)Wtsi>
- B9d2 (B9 protein domain 2): B9d2<tm1a(EUCOMM)Wtsi>/B9d2<tm1a(EUCOMM)Wtsi>
- Clmp (CXADR-like membrane protein): Clmp<tm1.1Fgr>/Clmp<tm1.1Fgr> PMID:29361518
- Col4a2 (collagen, type IV, alpha 2): Col4a2<em1(IMPC)Wtsi>/Col4a2<em1(IMPC)Wtsi>
- Fut8 (fucosyltransferase 8): Fut8<em1(IMPC)Wtsi>/Fut8<em1(IMPC)Wtsi>
- H13 (histocompatibility 13): H13<tm1b(KOMP)Wtsi>/H13<tm1b(KOMP)Wtsi>
- Morc2a (microrchidia 2A): Morc2a<em1(IMPC)Wtsi>/Morc2a<em1(IMPC)Wtsi>
- Npat (nuclear protein in the AT region): Npat<tm1b(EUCOMM)Wtsi>/Npat<tm1b(EUCOMM)Wtsi>
- Rpgrip1l (Rpgrip1-like): Rpgrip1l<tm1a(EUCOMM)Wtsi>/Rpgrip1l<tm1a(EUCOMM)Wtsi>
- Xpnpep1 (X-prolyl aminopeptidase (aminopeptidase P) 1, soluble): Xpnpep1<tm1a(KOMP)Wtsi>/Xpnpep1<tm1a(KOMP)Wtsi>

Further genes annotated to more specific terms (7):
Adcy9, Chtop, Lefty2, Pdx1, Psph, Tcf7l2, Tent5c

Phenotype: abnormal intestine placement
different location or arrangement of the digestive tube passing from the stomach to the anus
Identifier: MP:0014023
Synonyms: abnormal intestinal location; abnormal intestinal placement; abnormal intestinal position; abnormal intestine location; abnormal intestine position
Parent terms: is a abnormal intestine morphology; is a abnormal digestive organ placement
Child terms with annotated genes: abnormal small intestine placement (6); abnormal large intestine placement (3); abnormal intestinal rotation (1)
